positive regulation of chemokine production
Rattus norvegicus, Gene Ontology annotations

Any process that activates or increases the frequency, rate, or extent of chemokine production.

Identifier: GO:0032722
Synonyms: up regulation of chemokine production; up-regulation of chemokine production; upregulation of chemokine production
Parent terms: is a positive regulation of cytokine production; is a regulation of chemokine production
Regulates: positively regulates chemokine production
Child terms with annotated genes: positive regulation of fractalkine production (1); positive regulation of monocyte chemotactic protein-1 production (18); positive regulation of macrophage inflammatory protein 1 alpha production (4); positive regulation of chemokine (C-C motif) ligand 5 production (6); positive regulation of chemokine (C-C motif) ligand 1 production (1); positive regulation of IP-10 production (2); positive regulation of chemokine (C-C motif) ligand 20 production (1); positive regulation of chemokine (C-X-C motif) ligand 1 production (5); positive regulation of chemokine (C-X-C motif) ligand 2 production (14)
Aspect: biological process
Evidence codes: IBA biological aspect of ancestor; IDA direct assay; IEA electronic annotation; IMP mutant phenotype; ISO sequence orthology; ISS sequence or structural similarity

Genes annotated directly (9):
- Mapk9 (mitogen-activated protein kinase 9): involved in, IMP PMID:16942465
- Ifng (interferon gamma): acts upstream of or within, ISO | involved in, ISO
- Il18 (interleukin 18): involved in, IMP PMID:19497959
- P2ry2 (purinergic receptor P2Y2): involved in, IDA PMID:17947675
- Tlr3 (toll-like receptor 3): acts upstream of or within, ISO | involved in, IEA; ISO
- F2rl1 (F2R like trypsin receptor 1): involved in, ISS; IEA; ISO
- Ffar2 (free fatty acid receptor 2): involved in, ISS; IEA; ISO
- Tlr2 (toll-like receptor 2): acts upstream of or within, ISO | involved in, ISO
- Tslp (thymic stromal lymphopoietin): involved in, IBA; ISO

Genes annotated directly: involved in, IEA (10):
AABR07035218.1 Hmgb1 Hmgb1l1 Hmgb1l2 Hmgb1l3 Hmgb1l5 LOC108350839 LOC134478941 LOC134483981 LOC134485624

Genes annotated directly: involved in, ISS; ISO (4):
Eif2ak2, Ffar3, Chia, Egr1

Genes annotated directly: involved in, ISO (22):
Wnt5a, Selenok, Lpl, Alox15b, Il7, Defb25, Lgals5, Ager, Tlr4, Il4, Il6r, Aif1, Adam17, Il33, Il1rl1, Cd74, Defb43, Il6, Havcr2, C5, Il4r, Csf1r

Genes annotated directly: acts upstream of or within, ISO (7):
- Adora2b (adenosine A2B receptor)
- Ticam1 (TIR domain containing adaptor molecule 1)
- Il1b (interleukin 1 beta)
- Lbp (lipopolysaccharide binding protein)
- Myd88 (MYD88, innate immune signal transduction adaptor)
- Mcoln2 (mucolipin TRP cation channel 2)
- Ripk2 (receptor-interacting serine-threonine kinase 2)

Genes annotated directly: involved in, IEA; ISO (8):
Tlr7 Aire Card9 Tnf Tlr9 App Tnfsf4 Pycard

Further genes annotated to more specific terms (27):
Nod2, Tgfb1, Hdac1, Trim32, Clec7a, Camp, Il17a, Lrp1, Mif, Il17ra, Tirap, Ticam2, Adcyap1, Postn, Ccn1, Trpv4, Oas3, Twist1, Adipoq, Mavs, Dhx35, Cd84, Mir92a2, Mir92a1, Syk,
Il17f, Oas1a
